abnormal phagocyte morphology
Mus musculus (genes given as human orthologs), Harmonizome dataset MPO Gene-Phenotype Associations

any structural anomaly of cells capable of ingesting particulate matter via phagocytosis (Mammalian Phenotype Ontology, MP_0008251)

Link: http://www.informatics.jax.org/searches/Phat.cgi?id=MP:0008251
Set type: phenotype
Association: gene-phenotype associations from phenotyping studies of knockout mice
Measurement: association by various assays depending on phenotype

Genes (499):
ABCD1, ABCD2, ABCG1, ABCG5, ABHD12, ACP2, ADAM8, ADGRE1, ADGRF5, ADIPOQ, ADRB2, AGER, AHR, AIRE, AKR1A1, ANK1, ANKH, ANKRD11, APC, ARHGAP15, ARID4A, ARSA, ARSG, ASL, ASXL1,
ATP1A3, ATP2A2, ATP6V0D2, B3GNT6, B4GALT1, B9D1, BACH2, BAG3, BATF3, BCL2L11, BCL3, BCL6B, BCR, BGLAP, BHLHE41, BIRC3, BMAL1, BTK, C3, C3AR1, C4A, C5AR1, CAMK4, CAMP, CARTPT,
CAV1, CCBE1, CCL13, CCL3L3, CCL7, CCN3, CCR1, CCR2, CCR3, CCR4, CCR5, CCR6, CD19, CD200, CD207, CD300A, CD40, CD40LG, CD44, CD47, CD68, CD81, CDH5, CDKN1A, CEBPA,
CEBPB, CEBPE, CERK, CERS6, CHD7, CHI3L1, CHRNA7, CLCA1, CLCN7, CLDN18, CLEC10A, CLEC2D, CLEC4E, CMKLR1, CNN2, CNOT3, CNTF, COL10A1, CORO1A, CP, CR2, CSF1, CSF1R, CSF2, CSF3,
CSF3R, CTBS, CTSD, CTSK, CTSV, CX3CL1, CX3CR1, CXCL14, CXCL6, CXCR2, CXCR4, CYP19A1, CYP1A1, CYP27B1, DCC, DCSTAMP, DIAPH1, DIDO1, DKK2, DLL1, DOK3, DRD2, EBF1, EGR1, ELMOD1,
EN1, ENTPD5, EPAS1, EPG5, ERCC2, ERCC6, ERCC8, ESR1, ESR2, ESRRA, F3, FARP2, FAS, FASLG, FASTK, FBLIM1, FCGR2A, FES, FFAR2, FGFR3, FLT3, FLT3LG, FOS, FOSL2, FOXN1,
FOXP3, FUT4, FZD9, G6PC3, GAB2, GALC, GATA1, GBA1, GCNT1, GCNT4, GFI1, GFUS, GGT1, GIMAP1-GIMAP5, GIMAP6, GIT2, GJC2, GJD4, GLMP, GNAI2, GNMT, GNPTAB, GPC3, GPR183, GPR55,
GPR68, GPSM3, GRN, GSN, GSX1, HAX1, HCK, HCST, HHEX, HIVEP3, HJV, HOXA5, HOXB8, HPRT1, HR, HRG, HSD17B4, HSPG2, IAPP, ICAM1, ID1, IDUA, IER3, IFNAR1, IFNB1,
IFNG, IGF2, IGHM, IKZF1, IL10, IL13, IL17A, IL17RA, IL17RB, IL18, IL1R1, IL20RA, IL22, IL23A, IL2RB, IL2RG, IL34, IL36R, IL36RN, IL4, IL4R, IL5, IL6, IL6ST, INPP4B,
INPP5D, INS, IRAK3, IRF8, IRS1, ITGA4, ITGAL, ITGAM, ITGB2, ITGB3, ITGB6, JAK2, JAK3, JDP2, KCNA5, KDM5A, KERA, KISS1R, KITLG, KL, KLF15, KMT2A, KMT2E, LBR, LCN2,
LDHA, LDLR, LEP, LEPR, LGALS3, LIF, LIFR, LILRB4, LIMD1, LIPA, LITAF, LMO2, LRP5, LRRK1, LRRK2, LSP1, LTBR, LUM, LYN, LYST, LYZ, MAEA, MAN2B1, MANBA, MAPKAPK2,
MC4R, MDK, MDM2, MECOM, MEFV, MFAP2, MFAP5, MFSD8, MGAT4B, MIR122, MIR223, MITF, MMP2, MMP9, MPO, MPZ, MRPL54, MSI2, MSX2, MTHFD1, MTOR, MX1, MYB, MYD88, MYH9,
NAGLU, NAMPT, NCKAP1L, NCOR2, NDUFS4, NEDD4L, NEU1, NF1, NFE2, NFE2L2, NFKB1, NFKB2, NFKBIA, NFKBIB, NGFR, NKX2-3, NLRC3, NLRP12, NLRP3, NOD2, NOS1, NOS2, NPC1, NPC2, NPM1,
NPR3, NPY2R, NR3C1, NRAS, NXNL1, OGG1, OSCAR, P2RX7, PCSK1, PDK4, PDLIM7, PEX7, PFDN1, PGR, PIK3C2A, PIK3CD, PIK3CG, PILRA, PLA2G10, PLA2G15, PLAC8, PLAT, PLCG2, PLP1, PLSCR1,
POMT1, POSTN, PREX1, PRF1, PRKAG1, PRKCD, PRKDC, PROX1, PRPH2, PRSS50, PSAP, PSTPIP2, PTCH2, PTGER2, PTGER4, PTGS2, PTH, PTHLH, PTN, PTPN11, PTPN2, PTPN6, PTPRC, PTPRE, PTRH2,
RAB27A, RAC2, RAD50, RAF1, RAG1, RAG2, RARRES2, RASSF2, RB1, RBP1, REL, RELA, RELB, RFX5, RGS10, RHO, RIOX2, RUNX1, RUNX2, RUNX3, S100A9, SAMD9L, SBNO2, SCTR, SCYL1,
SELE, SELL, SELP, SELPLG, SENP1, SERPINB1, SERPINB2, SETD5, SFRP1, SFTPD, SGMS2, SGPL1, SH2B3, SH3BP2, SHCBP1, SIGLEC15, SIRT7, SLC29A3, SLC35C1, SLC37A4, SLC4A2, SMAD3, SMAP1, SMPD1, SOAT1,
SOCS3, SORBS1, SOS1, SPARC, SPI1, SPIC, SPINK5, SPNS2, SPP1, SPPL2A, SPTA1, SQSTM1, ST6GAL1, STAT1, STEAP4, STK4, STX11, SUCO, SUMF1, SYK, TBK1, TCF7, TCIRG1, TET1, TET2,
TGFB1, TGM2, THBS1, THRA, THRB, TIMP1, TIMP2, TIPE2, TLR4, TLR5, TLX1, TMEM64, TMUB1, TNF, TNFAIP3, TNFRSF11A, TNFRSF11B, TNFRSF1A, TNFRSF1B, TNFSF11, TNIP1, TOB2, TP53, TRAF6, TREM1,
TRIB1, TRIB2, TRPM2, TRPV5, TSPAN2, TSPAN33, TWSG1, TYROBP, UACA, UNC13D, USP21, USP25, VCAM1, VCP, VTCN1, WAS, WDR1, XYLT1, ZBTB46, ZDHHC13, ZEB1, ZFP36, ZFP36L2, ZFPM1
